Organism: Homo sapiens
Source: Harmonizome dataset GO Biological Process Annotations 2023
Set type: biological process
Association: gene-biological process associations from curated gene annotations
Measurement: association by literature curation

Genes (86):
GRM5, EDN1, PRKACA, P2RX7, TPCN2, PRKAA1, ATP2A2, CCR5, IRGM, RYR2, SLC8A1, ORC3, STIMATE, DMPK, LACRT, DMTN, CXCR4, PPP3CB, MCU, CXCL8, TNNI3, FCGR3A, PPP1R9B, MCTP2, MCTP1,
LRRK2, NUDT4, BTK, FKBP1B, PDPK1, TNFSF11, CCL20, PPP3CA, PPP1R9A, NMUR1, ATP1B1, PTPRJ, CHRM3, AZU1, CNKSR2, FIS1, ADGRL1, PTGFR, PLA2G4B, VCAM1, GPR143, P2RY11, RCAN1, LAT2, CAMKK2,
AGTR1, NMUR2, RCAN2, SLC9A1, RCAN3, CCL3, POMC, PTGDR2, ANK2, P2RY12, NCALD, CACNA1C, PLCG1, SPHK1, PLCG2, PLCE1, HTR2B, EDNRB, P2RX4, PRNP, FPR2, CLU, SELP, SAMD14, EIF2AK3,
PTPRC, PPP3CC, TRPM4, KDR, BCAP31, PPP3R2, CCR6, SELE, DEFB1, PPP3R1, EDN2

Gene list: calcium-mediated signaling
Any intracellular signal transduction in which the signal is passed on within the cell via calcium ions. (Gene Ontology, GO_0019722)
Link: http://amigo.geneontology.org/amigo/term/GO_0019722
